Organism: Homo sapiens
Source: miEAA, TransmiR Transcription factors precursor

microRNAs (2):
- hsa-mir-10396a
- hsa-mir-3648-2

microRNA set: NOS2
